Disease: Hepatoma, Novikoff
Species: Homo sapiens
Database: DisGeNET, curated associations
UMLS: C0019208
Class: Neoplastic Process; Experimental Model of Disease

Associated genes (110):
- TP53 (tumor protein p53): score 0.50; CTD; 1 papers
- AFP (alpha fetoprotein): score 0.30; CTD; 1 papers
- ALAS2 (5'-aminolevulinate synthase 2): score 0.30; CTD; 1 papers
- APOA4 (apolipoprotein A4): score 0.30; CTD; 1 papers
- APOC2 (apolipoprotein C2): score 0.30; CTD; 1 papers
- FAS (Fas cell surface death receptor): score 0.30; CTD; 1 papers
- ATP7A (ATPase copper transporting alpha): score 0.30; CTD; 1 papers
- ATP7B (ATPase copper transporting beta): score 0.30; CTD; 1 papers
- BAK1 (BCL2 antagonist/killer 1): score 0.30; CTD; 1 papers
- CCND1 (cyclin D1): score 0.30; CTD; 1 papers
- BCL2 (BCL2 apoptosis regulator): score 0.30; CTD; 2 papers
- BCL2L1 (BCL2 like 1): score 0.30; CTD; 2 papers
- CD63 (CD63 molecule): score 0.30; CTD; 1 papers
- CDH1 (cadherin 1): score 0.30; CTD; 2 papers
- SLC31A1 (solute carrier family 31 member 1): score 0.30; CTD; 1 papers
- CP (ceruloplasmin): score 0.30; CTD; 1 papers
- CTNNB1 (catenin beta 1): score 0.30; CTD; 3 papers
- CYP1A2 (cytochrome P450 family 1 subfamily A member 2): score 0.30; CTD; 2 papers
- CYP2E1 (cytochrome P450 family 2 subfamily E member 1): score 0.30; CTD; 1 papers
- ENO2 (enolase 2): score 0.30; CTD; 1 papers
- F12 (coagulation factor XII): score 0.30; CTD; 1 papers
- FOXM1 (forkhead box M1): score 0.30; CTD; 1 papers
- GJB1 (gap junction protein beta 1): score 0.30; CTD; 1 papers
- GLUL (glutamate-ammonia ligase): score 0.30; CTD; 2 papers
- GRP (gastrin releasing peptide): score 0.30; CTD; 1 papers
- GSTP1 (glutathione S-transferase pi 1): score 0.30; CTD; 4 papers
- HGF (hepatocyte growth factor): score 0.30; CTD; 1 papers
- HRAS (HRas proto-oncogene, GTPase): score 0.30; CTD; 4 papers
- IL6 (interleukin 6): score 0.30; CTD; 1 papers
- JAK2 (Janus kinase 2): score 0.30; CTD; 1 papers
- KDR (kinase insert domain receptor): score 0.30; CTD; 1 papers
- KRAS (KRas proto-oncogene, GTPase): score 0.30; CTD; 1 papers
- MET (MET proto-oncogene, receptor tyrosine kinase): score 0.30; CTD; 1 papers
- MFGE8 (milk fat globule EGF and factor V/VIII domain containing): score 0.30; CTD; 1 papers
- CXCL9 (C-X-C motif chemokine ligand 9): score 0.30; CTD; 1 papers
- MMP2 (matrix metallopeptidase 2): score 0.30; CTD; 1 papers
- MYC (MYC proto-oncogene, bHLH transcription factor): score 0.30; CTD; 3 papers
- PRDX1 (peroxiredoxin 1): score 0.30; CTD; 1 papers
- PML (PML nuclear body scaffold): score 0.30; CTD; 1 papers
- PPAT (phosphoribosyl pyrophosphate amidotransferase): score 0.30; CTD; 1 papers
- MAPK1 (mitogen-activated protein kinase 1): score 0.30; CTD; 1 papers
- MAPK3 (mitogen-activated protein kinase 3): score 0.30; CTD; 1 papers
- RB1 (RB transcriptional corepressor 1): score 0.30; CTD; 1 papers
- CCL20 (C-C motif chemokine ligand 20): score 0.30; CTD; 1 papers
- SOX4 (SRY-box transcription factor 4): score 0.30; CTD; 1 papers
- SPP1 (secreted phosphoprotein 1): score 0.30; CTD; 1 papers
- SQLE (squalene epoxidase): score 0.30; CTD; 1 papers
- STAT3 (signal transducer and activator of transcription 3): score 0.30; CTD; 2 papers
- TEK (TEK receptor tyrosine kinase): score 0.30; CTD; 1 papers
- TGFA (transforming growth factor alpha): score 0.30; CTD; 1 papers
- TGFB1 (transforming growth factor beta 1): score 0.30; CTD; 1 papers
- TK1 (thymidine kinase 1): score 0.30; CTD; 1 papers
- TNF (tumor necrosis factor): score 0.30; CTD; 1 papers
- IKBKG (inhibitor of nuclear factor kappa B kinase regulatory subunit gamma): score 0.30; CTD; 1 papers
- SOCS1 (suppressor of cytokine signaling 1): score 0.30; CTD; 1 papers
- TNFRSF10B (TNF receptor superfamily member 10b): score 0.30; CTD; 1 papers
- TSC22D1 (TSC22 domain family member 1): score 0.30; CTD; 2 papers
- RGN (regucalcin): score 0.30; CTD; 1 papers
- NR1I3 (nuclear receptor subfamily 1 group I member 3): score 0.30; CTD; 3 papers
- RRAS2 (RAS related 2): score 0.30; CTD; 1 papers
- CCNDBP1 (cyclin D1 binding protein 1): score 0.30; CTD; 1 papers
- BBC3 (BCL2 binding component 3): score 0.30; CTD; 1 papers
- MPEG1 (macrophage expressed 1): score 0.30; CTD; 1 papers
- H19 (H19 imprinted maternally expressed transcript): score 0.30; CTD; 1 papers
- MIRLET7B (microRNA let-7b): score 0.30; CTD; 1 papers
- MIRLET7D (microRNA let-7d): score 0.30; CTD; 1 papers
- MIRLET7E (microRNA let-7e): score 0.30; CTD; 1 papers
- MIRLET7I (microRNA let-7i): score 0.30; CTD; 1 papers
- MIR10A (microRNA 10a): score 0.30; CTD; 1 papers
- MIR125A (microRNA 125a): score 0.30; CTD; 1 papers
- MIR145 (microRNA 145): score 0.30; CTD; 1 papers
- MIR18A (microRNA 18a): score 0.30; CTD; 1 papers
- MIR181C (microRNA 181c): score 0.30; CTD; 1 papers
- MIR183 (microRNA 183): score 0.30; CTD; 1 papers
- MIR186 (microRNA 186): score 0.30; CTD; 1 papers
- MIR195 (microRNA 195): score 0.30; CTD; 1 papers
- MIR200B (microRNA 200b): score 0.30; CTD; 1 papers
- MIR206 (microRNA 206): score 0.30; CTD; 1 papers
- MIR212 (microRNA 212): score 0.30; CTD; 1 papers
- MIR221 (microRNA 221): score 0.30; CTD; 1 papers
- MIR26B (microRNA 26b): score 0.30; CTD; 1 papers
- MIR301A (microRNA 301a): score 0.30; CTD; 1 papers
- MIR30A (microRNA 30a): score 0.30; CTD; 1 papers
- MIR30B (microRNA 30b): score 0.30; CTD; 1 papers
- MIR30D (microRNA 30d): score 0.30; CTD; 1 papers
- MIR30E (microRNA 30e): score 0.30; CTD; 1 papers
- MIR34A (microRNA 34a): score 0.30; CTD; 1 papers
- MIR98 (microRNA 98): score 0.30; CTD; 1 papers
- MIR99B (microRNA 99b): score 0.30; CTD; 1 papers
- MIR324 (microRNA 324): score 0.30; CTD; 1 papers
- MIR331 (microRNA 331): score 0.30; CTD; 1 papers
- MIR335 (microRNA 335): score 0.30; CTD; 1 papers
- MIR338 (microRNA 338): score 0.30; CTD; 1 papers
- MIR339 (microRNA 339): score 0.30; CTD; 1 papers
- MIR340 (microRNA 340): score 0.30; CTD; 1 papers
- MIR196B (microRNA 196b): score 0.30; CTD; 1 papers
- MIR383 (microRNA 383): score 0.30; CTD; 1 papers
- MIR429 (microRNA 429): score 0.30; CTD; 1 papers
- MIR409 (microRNA 409): score 0.30; CTD; 1 papers
- MIR181D (microRNA 181d): score 0.30; CTD; 1 papers
- MIR505 (microRNA 505): score 0.30; CTD; 1 papers
- MIR483 (microRNA 483): score 0.30; CTD; 1 papers
- MIR539 (microRNA 539): score 0.30; CTD; 1 papers
- MIR598 (microRNA 598): score 0.30; CTD; 1 papers
- MIR92B (microRNA 92b): score 0.30; CTD; 1 papers
- MIR652 (microRNA 652): score 0.30; CTD; 1 papers
- MIR671 (microRNA 671): score 0.30; CTD; 1 papers
- MIR300 (microRNA 300): score 0.30; CTD; 1 papers
- MIR708 (microRNA 708): score 0.30; CTD; 1 papers
- MIR760 (microRNA 760): score 0.30; CTD; 1 papers
